microRNA set: 19917043
Species: Sus scrofa
Database: miEAA, miRBase Pubmed precursor

microRNAs (139):
- ssc-mir-23a
- ssc-mir-129a
- ssc-mir-19b-1
- ssc-mir-196b-1
- ssc-mir-365-2
- ssc-mir-128-2
- ssc-mir-101-1
- ssc-mir-107
- ssc-mir-133a-2
- ssc-mir-127
- ssc-mir-769
- ssc-mir-184
- ssc-mir-181c
- ssc-mir-335
- ssc-mir-361
- ssc-mir-1839
- ssc-mir-98
- ssc-mir-500
- ssc-let-7e
- ssc-mir-181d
- ssc-mir-432
- ssc-mir-130b
- ssc-mir-16-2
- ssc-mir-328
- ssc-mir-542
- ssc-mir-363-1
- ssc-mir-504
- ssc-mir-455
- ssc-mir-181a-1
- ssc-mir-324
- ssc-mir-365-1
- ssc-mir-196a-2
- ssc-mir-185
- ssc-mir-208b
- ssc-mir-29a
- ssc-mir-202
- ssc-mir-30b
- ssc-mir-1306
- ssc-mir-206
- ssc-mir-95
- ssc-mir-708
- ssc-mir-133b
- ssc-mir-342
- ssc-mir-204
- ssc-mir-503
- ssc-mir-122
- ssc-mir-152
- ssc-mir-935
- ssc-mir-450b
- ssc-mir-92a-2
- ssc-mir-100
- ssc-mir-628
- ssc-mir-374b
- ssc-mir-148b
- ssc-mir-676-1
- ssc-mir-142
- ssc-mir-103-2
- ssc-mir-27b
- ssc-mir-92a-1
- ssc-mir-497
- ssc-mir-199a-1
- ssc-mir-331
- ssc-mir-10a
- ssc-mir-128-1
- ssc-mir-199a-2
- ssc-mir-181b-2
- ssc-mir-1277
- ssc-mir-130a
- ssc-mir-664
- ssc-mir-210
- ssc-mir-499
- ssc-mir-744
- ssc-mir-425
- ssc-mir-181b-1
- ssc-mir-22
- ssc-mir-30a
- ssc-mir-1307
- ssc-mir-320
- ssc-mir-29b-1
- ssc-mir-28
- ssc-mir-151
- ssc-mir-199b
- ssc-mir-10b
- ssc-mir-222
- ssc-mir-34c-1
- ssc-mir-7-2
- ssc-mir-139
- ssc-let-7c
- ssc-mir-24-2
- ssc-mir-192
- ssc-mir-101-2
- ssc-mir-885
- ssc-mir-423
- ssc-mir-532
- ssc-mir-30e
- ssc-mir-146b
- ssc-let-7a-1
- ssc-mir-340-1
- ssc-mir-30c-2
- ssc-mir-92b
- ssc-mir-15b
- ssc-mir-181a-2
- ssc-mir-450a
- ssc-mir-103-1
- ssc-mir-125b-1
- ssc-mir-17
- ssc-mir-145
- ssc-mir-339-1
- ssc-mir-424
- ssc-mir-486-1
- ssc-mir-505
- ssc-mir-148a
- ssc-mir-140
- ssc-mir-374a
- ssc-mir-24-1
- ssc-mir-21
- ssc-mir-345-1
- ssc-mir-19b-2
- ssc-mir-1
- ssc-mir-1285
- ssc-mir-125a
- ssc-mir-378-1
- ssc-mir-99b
- ssc-mir-574
- ssc-let-7g
- ssc-mir-30d
- ssc-mir-16-1
- ssc-mir-133a-1
- ssc-mir-20a
- ssc-mir-191
- ssc-mir-136
- ssc-mir-186
- ssc-mir-143
- ssc-mir-23b
- ssc-mir-15a
- ssc-mir-99a
- ssc-mir-193a
- ssc-mir-195
- ssc-mir-221
